# regulation of chemotaxis

Organism: Danio rerio
Source: Gene Ontology annotations
Aspect: biological process
Evidence codes: ISS sequence or structural similarity

Any process that modulates the frequency, rate or extent of the directed movement of a motile cell or organism in response to a specific chemical concentration gradient.

Genes annotated directly (1):
- efnb2a (ephrin B2a): involved in, ISS

Further genes annotated to more specific terms (28):
atoh7, ccl33.3, ccl39.2, cftr, col15a1b, csf1ra, dscamb, f2rl1.1, gpr183a, il16, il6r, inpp5d, inppl1a, mycbp2, plxnb3, rbpms2a, reep1, ripor2, sema3e, si:dkey-92i15.4, sox2, spast, srp54, stk39, tdgf1,
vax1, vax2, vegfaa

Identifier: GO:0050920
Parent terms: is a regulation of response to external stimulus; is a regulation of locomotion
Regulates: regulates chemotaxis
Child terms with annotated genes: regulation of leukocyte chemotaxis (8); positive regulation of chemotaxis (11); negative regulation of chemotaxis (2); regulation of negative chemotaxis (1); regulation of positive chemotaxis (6); regulation of axon guidance (12); regulation of astrocyte chemotaxis (1)
